microRNA set: Bcl3-Bcl10 complex (GO:0032996)
Species: Homo sapiens
Database: miEAA, GO Annotations indirect mature

microRNAs (36):
hsa-miR-1229-5p hsa-miR-125b-5p hsa-miR-133a-3p hsa-miR-197-5p hsa-miR-19a-3p hsa-miR-19b-3p hsa-miR-26b-5p hsa-miR-3115 hsa-miR-3132 hsa-miR-328-5p hsa-miR-3934-3p hsa-miR-3936 hsa-miR-412-3p hsa-miR-4281 hsa-miR-4426 hsa-miR-4647 hsa-miR-4662b hsa-miR-4666b hsa-miR-4671-5p hsa-miR-486-3p hsa-miR-5197-3p hsa-miR-5586-3p hsa-miR-6732-5p hsa-miR-6747-5p hsa-miR-6752-5p
hsa-miR-6754-3p hsa-miR-6772-5p hsa-miR-6795-5p hsa-miR-6837-3p hsa-miR-6842-5p hsa-miR-6885-5p hsa-miR-6887-5p hsa-miR-7109-5p hsa-miR-7110-5p hsa-miR-7161-3p hsa-miR-759
